Transcription factor: ZNF500 (zinc finger protein 500)
Species: Homo sapiens
Database: ChEA3 tissue library, all tissues
Content: genes co-expressed with the factor in samples of this tissue

Co-expressed genes (300):
ZBTB8B, CA5A, ZNF785, SLC25A45, PDZD7, TSLIG3C, MARCKSL1P2, TCF23, SLC29A4, RP11-15G8.1, PCDHB1, RP11-628J14.1, RNFT2, MPV17L, OLA1P3, SCAND2P, SAG, C5AR2, ZNF726, MOGAT3, ZNF26, AP4S1, RILPL1, TRIM73, ZNF793,
GTF2IRD2, CTD-2521M24.4, ZNF557, RP11-307A17.2, SPATA33, USHBP1, ZNF774, ZBTB8A, MORN3, CNR2, P2RX5-TAX1BP3, RP11-617J18.1, TFAP4, CATSPERG, ZNF688, ZNF383, ZNF713, AC156455.2, KCNG4, AC013474.4, C2orf92, HINFP, PDE6A, GPLD1, ZNF665,
ADGRD2, SPIRE2, HCAR1, ZNF674, PPP5D1P, RP11-484L7.1, OPRD1, DISP2, BCAS4, SPRYD4, GSTO2, SLC19A4P, ZNF891, SUZ12P1, POU5F1P5, NUGGC, MCF2L2, SLC35E3, CCNB3P1, PRKN, MYO15A, CFAP97D1, SEC14L6, RPS6KA5, FAM221A,
RP11-381O7.3, RP11-10O17.1, C2orf81, ZNF382, RP11-229P13.2, ZNF70, TMEM266, SH2D3A, STPG1, RP11-804M7.1, OPA3, SLC25A16, ZNF556, BTBD7P1, ZNF99, FAAP24, NCMAP, RP11-12A20.12, ZNF527, HYKK, LRRC57, ZNF347, TMEM192, CEP43, CCDC122,
ZNF716, LETM2, AP006285.1, AP006285.2, LRMDA, XPNPEP3, LPIN3, ZYG11A, PGM5P2, CHST12, ZNF169, ZBTB25, CSPG4P12, HEMK1, HNRNPA1P54, CMB9-22P13.1, ZNF8, TMEM116, SHOX, CRPPA, WHAMMP3, DMAC2L, USP8, WTIP, MTFMT,
SLC60A2P1, NPFFR1, OR7D2, FOXL2NB, SLFN12L, AGO3, CEACAM22P, MSANTD1, WNT9B, AL354828.2, TLCD2, C15orf40, ALG14, RP5-1000K24.2, TMEM213, ADAMTSL3, SFXN2, DRC8, FAM228B, POLN, TMEM68, ZNF814, APOBEC3D, RP11-24B13.2, KB-1980E6.2,
RP11-111M22.2, YWHAQP5, MRPS17P1, EXOSC6, F2RL3, CARD14, HAP1, GEMIN6, RP11-286N22.8, ZNF7, AP1M1, ZNF835, FBXO48, RP11-154D6.2, RP11-358L22.2, RP11-58E21.1, PKD1L2, CTC-281F24.3, SCLY, ACOT11, ZNF791, YIPF4, RPLP0P2, KIR3DX1, FAM227A,
CIBAR1P2, NOG, PEX26, SRGAP1, SCRG1, AC016712.1, IZUMO2, PAAF1, SPATA6L, OLA1P2, EFCAB12, AC073065.3, MPLKIP, CFAP92, ACOXL, CCDC24, ACBD7, RAD51D, RP11-566K19.12, MAP3K15, CFAP69, RP11-347C12.3, CRX, RP11-169L17.3, SPATA4,
TCTN1, RAD52, SLC2A11, ASB3, LRTM1, ABCB9, ZNF850, STMND1, PATE4, C4orf36, GTF2H5, CCDC38, INPP5B, RP11-2I17.1, RP11-390G14.1, HERC2P5, PDE4C, AP005901.1, TCAF2, RP3-499B10.3, CFAP74, GRM6, PCDHB13, ZNF506, CERS5,
TAS2R4, PLIN5, CLN3, GABPB2, UBXN2A, ZNF829, TMEM120B, MANSC1, RP1-34L19.1, RP11-515E23.1, CHAF1B, ASPA, PRSS27, ORAI2, INGX, POLR2J3, IGHVII-30-43, SLC26A8, HERC2P8, ZKSCAN3, ZRSR2, RP11-179A10.2, TAF8, CHST6, IBA57,
CYB5R5, RP11-1348G14.1, DAND5, PCDHA4, HELB, CATSPER2, TRMT10B, GNRHR2, RSPH3, ELOCP33, C1orf167, TTC7B, RSKR, ZNF611, PGBD4, SIRAL2, AACS, NMNAT1, CALHM1, CTD-2206N4.4, TRIM72, DMC1, RP11-1016B18.1, AC074019.2, TCEANC2,
GK5, SLC27A5, TSPAN10, INMT, RP11-586D19.1, NAALADL2, ZNF605, SCIN, LIPH, TIPE1, Z97634.3, KCNMB1, GFOD2, MIXL1, ST3GAL2, NTNG1, RP1-217P22.2, ATP8B3, MARVELD2, ZNF554, STRC, CRYBB2P1, CACNA1D, HYPK, RP11-809N15.3
